Organism: Homo sapiens
Source: DisGeNET, curated associations
Class: Congenital Abnormality

Associated genes (6):
- PAX6 (paired box 6): score 1.00; CTD, GENOMICS_ENGLAND, ORPHANET, UNIPROT; 25 papers
- TRIM44 (TRIM family member 44): score 0.61; CTD, ORPHANET; 1 papers
- WT1 (WT1 transcription factor): score 0.48; CTD; 0 papers
- FOXC1 (forkhead box C1): score 0.44; ORPHANET; 2 papers
- ELP4 (elongator acetyltransferase complex subunit 4): score 0.43; CTD; 0 papers
- FOXD3 (forkhead box D3): score 0.30; GENOMICS_ENGLAND; 1 papers

Disease: Aniridia
UMLS: C0003076
